3',5'-cyclic-GMP phosphodiesterase activity
Candida dubliniensis CD36, Gene Ontology annotations

Catalysis of the reaction: 3',5'-cyclic GMP + H2O = GMP + H+.

Identifier: GO:0047555
Synonyms: 3',5' cyclic-GMP phosphodiesterase activity; cGMP phosphodiesterase activity; cGMP-specific phosphodiesterase activity; cyclic GMP phosphodiesterase activity; guanosine cyclic 3',5'-phosphate phosphodiesterase activity
Parent terms: is a 3',5'-cyclic-nucleotide phosphodiesterase activity
Aspect: molecular function
Evidence codes: IEA electronic annotation

Genes annotated directly (1):
- PDE1 (3',5'-cyclic-nucleotide phosphodiesterase PDE1): enables, IEA
